Organism: Homo sapiens
Source: Enrichr library Rummagene transcription factors
Set type: gene sets mined from supplementary tables of open-access papers
Resource: https://rummagene.com/

Genes (49):
ABCD2, ADCY8, ADD3, ALCAM, ARSB, ASPHD2, CDC42EP3, CDC42EP4, CDH13, CLDN10, CLMP, COL19A1, CYS1, DBNDD2, DPYD, EHBP1L1, EVI2A, IL16, ITPR1, KCTD4, KIF26B, LAMA2, LRIG1, MB21D2, MOXD1,
MTHFD1L, MTUS2, NR4A3, NT5E, NTNG1, PIP5K1B, PKIB, PLPP3, PLSCR1, RCN1, RGS10, RREB1, S1PR1, SIDT1, SLC4A4, SMPDL3A, SORL1, SPARCL1, SPATS2L, SSTR2, TNXA, TNXB, WIPF1, WNT4

Gene list: PMC6938365-pone.0226733.s018.txt--IKZF1 IKZF1
Study: PMC6938365
